ICE2 (Saccharomyces cerevisiae): relations recorded in curated interaction databases

ICE2 interacts with ADH1 (IntAct) [PMID 16429126]; CCR4 (BioGRID) [PMID 29158339]; GCN1 (IntAct) [PMID 16429126]; PAB1 (IntAct) [PMID 16429126]; RPL10 (IntAct) [PMID 16429126]; RPL27A (IntAct) [PMID 16429126]; RPL7A (IntAct) [PMID 16429126]; RPS17B (IntAct) [PMID 16429126]; SSA2 (IntAct) [PMID 16429126]; TAF5 (IntAct) [PMID 16429126]; TAF6 (IntAct) [PMID 16429126]; TRA1 (IntAct) [PMID 16429126].